# inositol phosphate biosynthetic process

Organism: Dictyostelium discoideum
Source: Gene Ontology annotations
Aspect: biological process
Evidence codes: IBA biological aspect of ancestor; IEA electronic annotation

The chemical reactions and pathways resulting in the formation of an inositol phosphate, 1,2,3,4,5,6-cyclohexanehexol, with one or more phosphate groups attached.

Genes annotated directly (1):
- DDB_G0288351 (hypothetical protein): involved in, IBA

Genes annotated directly: involved in, IEA; IBA (4):
- I6KA (inositol phosphate kinase)
- DDB_G0271760 (hypothetical protein)
- DDB_G0281737 (hypothetical protein)
- DDB_G0283863 (hypothetical protein)

Further genes annotated to more specific terms (1):
plc

Identifier: GO:0032958
Synonyms: inositol phosphate anabolism; inositol phosphate biosynthesis; inositol phosphate formation; inositol phosphate synthesis
Parent terms: is a inositol phosphate metabolic process; is a polyol biosynthetic process; is a organophosphate biosynthetic process
Child terms with annotated genes: inositol trisphosphate biosynthetic process (1)
